# GTF2I (general transcription factor IIi)

Organism: Homo sapiens
Source: ChEA3 tissue library, lung
Content: genes co-expressed with the factor in samples of this tissue

Co-expressed genes (300):
HUWE1 NF1 USP34 TPR ZMYM4 TRRAP ZC3H11A SETD5 CHD8 USP24 MED13 RBM12B BPTF ACACA NSD1 UBR5 BLTP2 TOP2B BAZ1B CHD3 ANKIB1 SMG1 CPLANE1 CTPS2 CHD6
ZNF609 BIRC6 UBR3 SP1 HECTD4 TRIP12 ICE1 PRR14L IPO9 NPEPPS DYNC1H1 ASH1L MTOR PDS5A PKP4 WDFY3 ZNF532 PRRC2B KIF1B TET3 TTC3 GOLGB1 ZMYM2 TCF20 NR2C2
CCDC14 ARHGAP35 MDN1 CAMSAP2 DICER1 KDM5B TARBP1 DLG5 ECPAS HERC2 KIAA0753 PUM2 STRN CTNND1 RFX7 HNRNPU FNBP1L ALMS1 PRPF8 SCAF8 VPS13A DOCK1 XPO1 ZNF507 ZMYM3
FANCC MED13L UBN2 MPRIP RABGAP1 CDK13 MPDZ DHX9 CNOT1 VPS54 ATG2B RALGAPB LIG3 FGD6 ZBED6 ANKRD17 ZNF514 ZFP62 ACIN1 CAPRIN1 SOS1 LRRC37A4P MED14 PLEKHA7 TP53BP1
GTF2IP4 FUBP1 PRRC2C KANSL1 ARFGEF2 MIB1 EP400 RBAK RAVER2 DST TASOR2 ARFGEF1 NUMA1 KLHL23 RANBP2 FAN1 USP9X DENND11 CLASP1 RIF1 KMT2C AGAP1 USP40 PTPRF KIDINS220
TRIO LRP6 QSER1 NUFIP2 CEP350 JADE3 MYEF2 MGA KDM4A FAT1 BRWD3 ARHGEF11 NCOA6 U2SURP RNF213 SEC16A ROCK2 AFF4 TJP1 CLDN20 ARHGAP32 TRIM24 LPGAT1 RBM12 TMEM131
TAOK1 ZNF510 DIP2B SETD2 PIKFYVE NINL ZNF84 NFAT5 ZKSCAN8 ENAH LRBA PSME4 HERC2P2 CASK DMXL1 CELSR2 PRKCI IGF1R ZKSCAN1 PSMD10P1 ADGRA3 PATJ PIK3C2A CDC42BPA CLTC
ARHGAP12 CDC42BPB STOX2 PPM1H SMARCC1 RYK KLHDC10 MRTFB PPP1R9A SMC1A TNRC6A TANC2 ANKFY1 NIPBL NUP160 KCTD3 PHKA2 MEX3A LHX4 KIAA1549 TBC1D16 BRPF3 CRYBG3 WDR27 ALS2
SP3 FAM168A FAM120A RP11-317B17.4 HEATR1 ZNF518A POGK EPC2 ZNRF3 CHD4 NUP133 EP300 ZNF664 DNAJC13 TAS2R3 ZNF318 BAHCC1 NBEA TEAD1 TUT4 MTX3 CKAP5 DMXL2 SMARCA1 KMT2A
NBPF12 BCL9 VPS13C ANAPC1 CDK12 RP11-274B21.1 KDM5C ZNF189 CTD-2010I16.1 ADAR GALNT7 ATP9A DIDO1 CEP192 CBX5 ZNF618 USP22 UBR4 AP000769.1 GRIP1 SUCO ARHGEF12 GLIS3 HOOK1 PIP4K2B
CREBZF GOLGA3 FLNB KMT2D TNKS NONO MON2 HECTD1 RNF169 TCAF1 VIRMA EHBP1 STAG3L5P NHS RP5-862P8.2 CAMSAP1 PCM1 CILK1 ZNF704 BOD1L1 CD46 PTPRK SPTBN2 ERBIN AHCTF1
PURB ZBTB41 HSPD1P11 STAG3 MTUS1 ZBTB39 PATZ1 ZNF629 DROSHA KNTC1 YLPM1 MAST2 PBRM1 SYNE2 WASH5P LMTK2 GSK3B ARHGAP5 FMNL2 MCM3AP OGT MED12 DOP1A SHANK2 GCN1
